# ZNF48 (zinc finger protein 48)

Organism: Homo sapiens
Source: ChEA3 tissue library, fibroblast
Content: genes co-expressed with the factor in samples of this tissue

Co-expressed genes (300):
CBX2, TRIM28, RCC2, FBXL19, CDC42BPG, SPINDOC, RIMS3, RPS6KA1, ARVCF, ARHGAP4, SMARCD1, RBM38, JPH3, KDM1A, RAC3, LRATD2, ILF3, NALF2, AFDN, BRSK2, SMO, MEX3A, AIF1L, ZIC2, PATZ1,
RCOR2, NBEAL2, PHF21B, PELP1, CELSR3, CAMSAP3, RP5-1187M17.10, TRAF4, SPTBN2, GPR27, RIMS4, EPHB4, BCR, NUP205, VRTN, F11R, MPP2, N4BP3, LAPTM4B, B4GALNT3, CDC25A, SALL2, IGF2BP1, POLD1, PPFIA3,
CAD, SALL4, FIGNL2, CCDC88C, HIC2, ZBTB12, PLCG1, TENT5B, ANP32A, TCOF1, PNMA3, HNRNPL, TCF3, DENND1C, CRKL, TUBB2B, KLHL23, VANGL2, PASK, GOLGA2P7, LIN28A, MARCKSL1, MYCN, PARP1, FAM169A,
KCNK5, PRMT1, STK26, CHD4, ARHGEF16, RP5-862P8.2, LSR, CECR2, CELSR2, LLGL1, SINHCAF, KDM3B, WSCD1, RRP1B, DIPK1B, KIF26A, AKAP1, PALD1, JPH1, NEURL4, GPRIN2, AXIN1, LPCAT1, OTX2, RNF44,
UBE2O, MTA1, MMP15, JPT2, AP1M2, DPEP3, CAMKV, SEPHS1, BEND4, ENTREP2, LIN28B, PRSS50, EEF2, DDX39B, PBX2, CLDN6, DENND11, CXADR, PTBP1, PFAS, PDZD4, BCL9, ZIC3, ERBB2, PRRC2A,
CACNA1B, MAP7, FRAT2, HMGB3, CACNA2D2, B4GALNT4, LMNB1, AHCY, NECTIN1, XPO5, EPB41, KDF1, ZBED10P, SPINT1, TMEM151B, FBN3, MTA2, NONO, CGNL1, FGFR4, DUSP16, CGN, SENP3, GRIP1, DDX11,
RABL6, EHMT2, PNCK, CD24, GLDC, MERTK, WNK2, RAB11FIP4, PCDH1, DHCR24, SEMA4C, MCM3, TC2N, KIF21B, SF3B3, FKBP4, PRKCQ, SMG5, DHX30, DCAF15, RAB15, CNOT1, TTC9, PPM1B, PRSS45P,
LRRN1, CRIPTO, NUP210, RECQL4, ZMYM3, TAF4B, GRB7, STRN4, ZNF687, SLC29A1, SORL1, CCAR2, NPM3, GATM, SCAP, MCM5, MYBL2, VARS2, NSD1, FAM131B, GTF3C1, PROKR1, DHRS13, KCNQ2, SYT6,
CDT1, PHC1, AKAP8L, PPP1R26, GALNT17, LIG3, NACC1, MAL2, CHD8, TMEM125, TTLL12, CNTNAP2, HOOK1, COL9A3, COL26A1, TRIM71, TAF4, BAG6, NKAIN1, CUX2, SACK1H, RP11-364B14.3, SMARCA4, MCM2, EPCAM,
DSG2, PLPPR3, SNRNP200, CHAF1A, SSRP1, SEMA4D, GPC4, RPL4, TNFRSF8, IGSF9B, COL2A1, NIPSNAP1, SYT3, CBS, FGFR2, UNG, KHSRP, YBX2, GRIK5, MCM4, KIRREL2, ALPK3, COBL, PODXL, ACVR2B,
MAZ, TEAD2, C2CD4C, UGT3A2, IL17RD, SPTSSB, ORC1, IGF2BP3, PPP1R16B, XKR7, CDS1, HCFC1, DHX37, PURG, RP11-554D14.2, TOMM20, TCF20, RBM12, CACHD1, PTPRF, ARID3B, ARHGAP45, TTLL4, FGFR3, JARID2,
SLC25A29, SLC45A3, TICRR, LHFPL4, KLHDC7A, CNMD, RHPN1, MTOR, NMRK2, EPHA1, SLC16A1, PSMD3, GRK3, DDR1, PROM1, NKX1-2, NRG2, GABRB3, SNRPA, CEP131, ESRP1, PRSS8, LMTK3, CBLC, ANAPC1
